hoxa
Homo sapiens, Harmonizome dataset GeneRIF Biological Term Annotations

Set type: biological term
Association: gene-biological term associations from literature-supported statements describing functions of genes
Measurement: association by literature curation

Genes (21):
BMI1, CTCF, HOTAIRM1, HOXA10, HOXA11, HOXA7, HOXA9, HOXA@, HOXD@, IGFBP3, KAT6A, KMT2A, MIR10A, MIR196B, MYB, NUP214, PICALM, SET, TET2, TLX1, XPO1
